Organism: Homo sapiens
Source: Enrichr library Enrichr Users Contributed Lists 2020
Set type: gene lists contributed by users
Resource: https://maayanlab.cloud/Enrichr

Genes (1113):
AATF, ABCA7, ABCF1, ABHD5, ABR, ABTB1, ACADVL, ACIN1, ACLY, ACOX1, ACSS2, ACTB, ACTN1, ACTN4, ACTR1A, ACTRT1, ADAM19, ADAR, ADD1, ADIPOR1, ADRA2C, ADRM1, AFTPH, AHCYL1, AHSA1,
AKAP13, AKIRIN2, AKNA, AKR1D1, AKT1, ALDH9A1, ALDOA, ALDOC, ALKBH5, ALOX5, ALOX5AP, ALPG, ALPI, ALPP, ANAPC5, ANKRD13A, ANKRD13D, ANKRD33, ANPEP, ANTXR2, ANXA11, ANXA2, ANXA2P2, ANXA5, AP1G2,
AP1M1, AP2M1, APBA3, APBB1IP, APBB3, ARAF, ARAP1, ARAP3, ARCN1, ARF1, ARF3, ARF4, ARFGAP2, ARHGAP1, ARHGAP17, ARHGAP25, ARHGAP30, ARHGAP4, ARHGAP9, ARHGDIA, ARHGDIB, ARHGEF18, ARHGEF2, ARID3A, ARID3B,
ARIH2, ARPC1B, ARPC4, ASAP1, ASCC2, ASCL2, ASPSCR1, ATG10, ATG16L2, ATP1A1, ATP1B3, ATP2B4, ATP6AP1, ATP6V0A1, ATP6V0B, ATP6V0C, ATP6V0D1, ATP6V1B2, ATP6V1E1, ATXN10, ATXN2, ATXN7L3, AUP1, AURKAIP1, AXIN1,
B4GALT3, B4GALT5, B9D2, BANP, BASP1, BCAP31, BCKDK, BCL3, BCR, BOP1, BRD2, BRD3, BRI3BP, BRMS1, BRPF1, BRPF3, BSCL2, BSDC1, BTBD2, C5AR1, CABIN1, CALM3, CAMK1D, CAMK2G, CANT1,
CAP1, CAPN1, CAPNS1, CAPZB, CARD11, CARHSP1, CARM1, CASC3, CCDC92, CCDC97, CCL5, CCM2, CCND3, CCNI, CCNK, CCR6, CD151, CD300A, CD300LF, CD37, CD53, CD68, CD7, CD74, CD79A,
CD82, CD86, CDA, CDAN1, CDC37, CDIPT, CDK5RAP3, CDKN1A, CENPB, CFL1, CFLAR, CFP, CGGBP1, CHD4, CHD8, CHFR, CHMP1A, CHMP2A, CHST15, CLCN7, CLDN14, CLEC16A, CLIC3, CLK2, CLK3,
CLPTM1, CLSTN1, CLTB, CMIP, CMTM3, CMTM7, CNN2, CNNM3, CNOT1, CNPY3, COASY, COL8A2, COPA, COPE, COQ10A, CORO1A, CORO1B, CORO7, CPNE1, CREB1, CREBBP, CRKL, CS, CSF1R, CSF2RA,
CSF3R, CSK, CSNK1D, CSNK1G2, CSNK2A1, CSNK2A3, CSNK2B, CTBP1, CTDSP1, CTDSP2, CTNNA1, CTNS, CTSA, CTSB, CTSC, CTSD, CTSZ, CXCL16, CXCR1, CXXC1, CXXC5, CYB561D1, CYB5R3, CYBA, CYFIP2,
CYP4F3, CYTH4, DAPP1, DBNL, DCAF7, DCAKD, DCTN1, DCXR, DDR1, DDX23, DDX24, DDX56, DEDD, DEDD2, DEF6, DEF8, DENND3, DENND4B, DENR, DGKD, DHPS, DHRS1, DHRS9, DHX16, DHX34,
DIAPH1, DMAP1, DMC1, DNA2, DNAJB1, DNAJB2, DNAJB6, DNAJC4, DNM2, DNTTIP1, DOCK2, DPEP2, DPF2, DPM2, DPYSL5, DRAP1, DTX2, DUSP18, DYNC1H1, DYNLRB1, DYSF, E4F1, ECH1, EDC4, EFHD2,
EFTUD2, EGLN2, EHBP1L1, EHD1, EIF2AK1, EIF2AK4, EIF3B, EIF4A3, EIF4EBP2, EIF4G1, EIF4H, EIF6, ELF4, ELMO1, ELMO2, EMD, EML3, EMP3, EOMES, EPN1, ERAL1, ERCC1, ERGIC1, ESYT1, ETV6,
EXOC7, EXOSC10, F11R, F13A1, F2R, F8A1, F8A2, F8A3, FAM110A, FAM120B, FAM177A1, FAM53B, FAM53C, FAM89B, FBP1, FBRS, FBXO7, FBXW5, FCGR2A, FCGR3A, FCGR3B, FCGRT, FCRL2, FERMT3, FGD3,
FIBP, FKBP1A, FKBP1C, FKBP8, FKTN, FLOT1, FLOT2, FNBP1, FOS, FOXJ2, FOXO3, FOXO4, FRMD8, FRMD8P1, FTH1, FTL, FXR2, FXYD5, FYN, FZD7, G6PD, GAB2, GAB4, GABARAPL1, GABARAPL3,
GABPB2, GAK, GATAD2A, GCC1, GDI1, GFOD1, GGA1, GJC1, GLB1, GLG1, GMEB2, GMIP, GNAI2, GNAS, GNB1, GNS, GON4L, GP9, GPBAR1, GPI, GPR137, GPS1, GPSM3, GPX1, GRAMD1A,
GRB2, GRINA, GRK5, GRN, GSDMD, GSK3B, GUK1, GUSB, GYPC, HADHB, HARS2, HBA1, HBA2, HBB, HBD, HBQ1, HCFC1, HCLS1, HDAC1, HDAC6, HGS, HK1, HLX, HMG20B, HNRNPD,
HNRNPK, HNRNPUL2, HPCAL1, HSH2D, HSP90AB1, HSP90AB3P, HSPA1A, HSPB1, ICAM2, IDH3B, IDH3G, IDS, IFITM2, IFITM3, IFNAR1, IFNAR2, IFT38, IGF2BP2, IGF2R, IKBKG, IL10, IL16, IL17RA, IL18, ILF3,
ILK, IMPA2, IMPDH1, INPP5D, INPPL1, INTS3, INTS4, IP6K1, IQGAP1, IQSEC1, IRAK1, IRF1, IRF3, IRF9, IRX1, ISG20L2, ITGA5, ITGAL, ITGAX, ITGB2, ITIH5, ITM2B, ITPK1, ITPKB, ITPRIP,
JAK1, JARID2, JMJD7-PLA2G4B, JUND, KDELR1, KHNYN, KIAA0513, KIAA2013, KIR2DL1, KIR2DL2, KIR2DL3, KIR2DL4, KIR2DL5A, KIR2DL5B, KIR2DP1, KIR2DS1, KIR2DS2, KIR2DS3, KIR2DS4, KIR2DS5, KIR3DL1, KIR3DL2, KIR3DL3, KIR3DP1, KIR3DS1,
KLF2, KLF6, KPNA1, KPNA6, KPNB1, LAIR1, LAIR2, LAMP1, LAMP2, LAPTM5, LASP1, LAT, LAT2, LCP1, LFNG, LHPP, LILRA1, LILRA2, LILRA3, LILRA4, LILRA6, LILRB1, LILRB2, LILRB5, LITAF,
LMNA, LPAR2, LPCAT3, LPIN2, LPP, LRCH4, LRG1, LRP10, LRRC25, LRSAM1, LSP1, LTBR, LY6E, LYL1, LYN, LYPD3, LZTR1, MAFB, MAGT1, MAN2B2, MAP1LC3A, MAP1S, MAP2K2, MAP2K3, MAP3K11,
MAP3K5, MAP4K1, MAP4K2, MAP4K4, MAP7D1, MAPK1, MAPK3, MAPK8IP3, MAPKAPK2, MAPKAPK3, MAPRE2, MARCKSL1, MAST3, MATK, MBD6, MBNL3, MBOAT7, MCL1, MCM3, MCM3AP, MCM8, MCOLN1, MED1, MED22, MED25,
MEF2D, MEGF10, MGAT1, MICAL1, MID1IP1, MIDN, MKNK2, MLEC, MLF2, MLLT6, MME, MOSPD3, MSH3, MSN, MT1X, MT2A, MTF1, MTMR3, MUC6, MUL1, MVP, MX1, MX2, MXD4, MYADM,
MYH9, MYO1F, MYO9B, MYPOP, NADK, NBEAL2, NCF1, NCF1B, NCF1C, NCF4, NCKAP1L, NCLN, NCOA1, NCOA3, NCOA6, NCOR2, NDE1, NDEL1, NDRG1, NDRG3, NDUFAF3, NDUFS7, NECAP2, NEDD9, NFE2,
NFYC, NINJ1, NIPBL, NISCH, NLRP12, NOL10, NOMO1, NOMO2, NOMO3, NOTCH1, NPL, NRGN, NUAK2, NUB1, NUCB1, NUDC, NUDT16L1, NUDT5, NXF1, OAZ1, OCEL1, OGFR, OSBPL2, OSTF1, P4HTM,
PABPC4, PACSIN2, PAF1, PAK1, PANX2, PARP10, PARVG, PATL1, PBX2, PCBP1, PCBP2, PCSK7, PDCD7, PDE4C, PDLIM7, PDPR, PDXK, PECAM1, PEX16, PFN1, PGLS, PHC2, PHIP, PHKA2, PHRF1,
PIAS1, PIAS4, PIK3CD, PIK3CG, PILRB, PINK1, PISD, PITPNC1, PITPNM1, PKNOX1, PLA2G4B, PLCB2, PLCG2, PLD3, PLEKHA2, PLEKHB2, PLEKHG3, PLEKHM2, PLEKHO2, PLIN2, PLOD1, PNKP, PNPLA2, PNPLA6, PNPT1,
POFUT1, POLDIP3, POLR2A, POM121, POM121B, POM121C, PPM1G, PPP1CA, PPP1R11, PPP1R15A, PPP2R1A, PPP2R2B, PPP3R1, PPP4C, PPTC7, PRAM1, PRDX6, PRF1, PRKCD, PRKCSH, PRKD2, PRMT2, PRPF3, PRPF8, PRR13,
PRR14, PRR5, PSAP, PSD4, PSENEN, PSMB9, PSMD12, PSME3, PSTPIP1, PTAFR, PTBP1, PTGS1, PTK2B, PTOV1, PTP4A2, PTPN6, PTPN7, PUF60, PUM1, PVRIG, RAB11FIP1, RAB35, RAB37, RAB40C, RAB5B,
RAB5C, RAB7A, RAB8A, RABGAP1, RAC1, RAC2, RAF1, RALBP1, RALGDS, RALY, RANBP3, RANGAP1, RAPGEF1, RAPGEF6, RARA, RASAL3, RASGRP2, RASSF2, RASSF5, RBCK1, RBM10, RBM14, RBM14-RBM4, RBM42, RBM6,
RBMS1, RCSD1, RDH11, RELL1, RENBP, REPS2, RERE, RFNG, RFXANK, RHBDD2, RHBDF2, RHOA, RHOB, RHOC, RHOG, RHOT2, RIC8A, RNASEL, RNASET2, RNF10, RNF123, RNF20, RNF213, RNF24, RNF31,
RNF40, RNF44, ROCK2, ROPN1, ROPN1B, RPL7L1, RPLP2, RPN1, RPS6KA1, RPS6KB2, RRAS, RRBP1, RTF1, RTN3, RUNX3, RUSC1, RXRA, RXRB, RYBP, S100PBP, S1PR4, S1PR5, SACK1F, SAFB, SAFB2,
SASH3, SBF1, SBK1, SCAMP3, SCAP, SCYL1, SDF4, SEC14L1, SEC16A, SEC24C, SEC31A, SEC61A1, SELL, SEMA4A, SEMA4B, SEMA4D, SEMA6B, SERINC3, SERPINA1, SERTAD1, SERTAD2, SETD2, SF3A2, SF3B2, SF3B4,
SH2B3, SH2D3C, SH3BGRL3, SH3BP1, SH3GLB2, SH3KBP1, SHC1, SHCBP1, SHISA5, SHKBP1, SIDT2, SIK3, SIN3A, SIPA1, SIPA1L3, SLC11A1, SLC15A3, SLC16A12, SLC16A3, SLC16A5, SLC25A23, SLC25A37, SLC25A39, SLC25A44, SLC25A45,
SLC27A3, SLC31A2, SLC35A2, SLC35A4, SLC35H1, SLC39A3, SLC43A2, SLC44A2, SLC44A4, SLC45A4, SLC75A1, SLC9A1, SLCO3A1, SMAP2, SMARCA4, SMARCC1, SMARCC2, SMARCD1, SMG5, SMG7, SMU1, SNAPC2, SND1, SNN, SNRNP70,
SNRPB, SNW1, SNX11, SNX27, SNX6, SOD2, SORL1, SP110, SPATA2L, SPEN, SPG7, SPI1, SPOCK2, SPOP, SPRYD3, SPSB3, SQSTM1, SRF, SRP68, SRRM2, SSBP2, SSH2, SSR2, SSTR2, SSU72,
ST3GAL1, ST6GALNAC4, STAT3, STAT5A, STAT5B, STAT6, STAU1, STIP1, STK10, STK24, STK38, STK40, STOM, STUB1, STX11, STX5, STXBP2, SULF2, SULT1A1, SULT1A2, SULT1A3, SULT1A4, SVIL, SYK, SYPL1,
SYTL1, SYVN1, TACC3, TADA3, TAF15, TAGAP, TAGLN2, TALDO1, TAPBP, TARDBP, TAX1BP3, TBC1D10B, TBC1D10C, TBCD, TBL1X, TBL1Y, TCIRG1, TCP1, TCTA, TESC, TFIP11, TGFBR3, TGOLN2, THOC5, TIMP1,
TINF2, TJAP1, TLN1, TMBIM1, TMBIM6, TMC6, TMEM109, TMEM131, TMEM140, TMEM154, TMEM175, TMEM179B, TMEM43, TMEM69, TMEM86B, TMEM87A, TMEM91, TMSB4X, TNFRSF10A, TNFRSF10B, TNFRSF10C, TNFRSF10D, TNFRSF1A, TNFRSF1B, TNFSF14,
TNIP1, TNK2, TNRC6B, TNS1, TOM1, TOP3A, TP53I13, TPD52L2, TPM3, TPP1, TPRG1L, TPST2, TRAPPC1, TRIM21, TRIM26, TRIM38, TRIM39, TRIM41, TRIM56, TRIM8, TRIOBP, TRPC4AP, TRPV2, TSC22D1, TSC22D3,
TSPAN33, TSSC4, TTC38, TUBA1A, TUBA1B, TUBA1C, TUBA4A, TUBB1, TWF2, TXLNA, TYK2, TYW1, TYW1B, U2AF2, UBA1, UBA52, UBA7, UBAP1, UBAP2L, UBC, UBE2I, UBE2L3, UBE2L5, UBE2M, UBE2W,
UBE4B, UBL4A, UBL7, UBN1, UBQLN4, UBR2, UBR4, UBXN6, UCP2, ULK1, UNC93B1, URM1, USP24, USP4, USP5, USP7, VAMP2, VASP, VCL, VHL, VIM, VPS16, VPS28, VPS37B, VPS37C,
VPS8, VRK3, VWCE, WAS, WASF2, WBP1, WBP11, WBP2, WDR1, WDR13, WDR6, WDR82, WHR1, WIPF1, XAB2, XKR8, XPC, XPNPEP1, XPNPEP3, XPO6, XPO7, XRCC6, YBX1, YIF1B, YIPF1,
YIPF3, YIPF6, YPEL3, YWHAB, YWHAH, YWHAZ, YY1AP1, ZAP70, ZBTB48, ZC3H3, ZC3H4, ZDHHC18, ZDHHC7, ZFAND2B, ZFP36, ZGPAT, ZMAT3, ZMIZ1, ZNF142, ZNF185, ZNF362, ZNF467, ZNF486, ZNF506, ZNF598,
ZNF672, ZNF679, ZNF689, ZNF722, ZNF735, ZNF746, ZNF786, ZNF787, ZNF880, ZNFX1, ZYG11B, ZYX, ZZEF1

Gene set: all down regulated gap probes
